GO0060612 adipose tissue development
Homo sapiens, miEAA, miRWalk GO mature

microRNAs (32):
- hsa-let-7b-5p
- hsa-miR-1-3p
- hsa-miR-101-3p
- hsa-miR-103a-3p
- hsa-miR-10a-5p
- hsa-miR-122-5p
- hsa-miR-124-3p
- hsa-miR-125a-5p
- hsa-miR-125b-5p
- hsa-miR-1260b
- hsa-miR-128-3p
- hsa-miR-155-5p
- hsa-miR-15a-5p
- hsa-miR-16-5p
- hsa-miR-191-5p
- hsa-miR-192-5p
- hsa-miR-19b-3p
- hsa-miR-204-5p
- hsa-miR-21-5p
- hsa-miR-211-5p
- hsa-miR-215-5p
- hsa-miR-22-3p
- hsa-miR-23b-3p
- hsa-miR-32-5p
- hsa-miR-331-3p
- hsa-miR-335-5p
- hsa-miR-374b-5p
- hsa-miR-378a-3p
- hsa-miR-615-3p
- hsa-miR-877-3p
- hsa-miR-9-5p
- hsa-miR-92a-3p
